# PMC3060339-emmm0003-0089-SD1.pdf-16-ENSG00000138378 STAT4

Organism: Homo sapiens
Source: Enrichr library Rummagene transcription factors
Set type: gene sets mined from supplementary tables of open-access papers
Resource: https://rummagene.com/

Genes (19):
AFF1, ALAS1, ARL4C, BHLHE40, CMSS1, CREB1, FILIP1L, HERC3, KCNH8, KLF7, MRPL1, MYO1B, PPARGC1A, PPM1M, RHOH, SATB1, STAT4, TBL1XR1, XXYLT1

Study: PMC3060339
